# EP300 ECC-1 hg19

Organism: Homo sapiens
Source: Enrichr library ENCODE TF ChIP-seq 2015
Set type: target genes near binding peaks of a transcription factor in ChIP experiments
Resource: http://genome.ucsc.edu/ENCODE/downloads.html

Genes (635):
YAP1, PJA2, B3GALT4, PHLDA1, DICER1-AS1, WDR11, ZFHX3, LOC440944, KDM1A, HNRNPD, SMIM14, PURB, ZNF277, SYNJ2, STK39, LOC283050, TADA1, RCOR3, EIF3G, POLR2A, FAM43A, FOSL1, DPP9, USP48, SNX14,
PAFAH1B3, UBXN7, ANKRD1, PRKAB2, CDCA7L, HARBI1, MRPS24, LOC100302401, LOC100507266, MYL12A, SCAP, TMEM132A, KRT80, CFAP298, H3-3A, BRWD1, PSMC3, LOC645212, TEAD4, PLEC, RNU11, HECTD1, TLE6, NFAT5, PPP2CB,
COMMD6, ATG13, SULT1C2, STIM2, ZHX1-C8orf76, TMED2, NELFB, STRBP, NWD1, CEP44, GTF3C3, DNAJC9, CNEP1R1, LPP, GNAL, CPEB3, LOC286190, SYP, KAZALD1, RNASEK-C17orf49, LYPD1, DDIT4, DDAH1, SLC10A7, ZNF628,
H2BC4, GARS1, MIR4530, BLMH, RAD51AP1, RABGAP1, BRAT1, ATF7IP, PDAP1, PIPOX, NOL8, CAHM, IMPACT, PRPSAP1, IER3, JUNB, WDR43, USPL1, HAPSTR1, FAM117B, CAND1, STAT3, USP15, TEX261, STX16,
PHF19, PLD6, SETD1A, PDLIM1, RAD1, PPP3CA, MFGE8, MARCHF5, ATAD2B, ATAD2, NEBL, SCP2, SMC3, AKTIP, HOXB5, ATP6V0C, INTS1, MIS18BP1, SIAH1, ANTKMT, CALM2, C11ORF48, FCHSD2, YBEY, CTNNB1,
BACC1, CAV2, POLG, CMSS1, RPN2, ABRAXAS2, ERMP1, THAP1, PARK7, BRPF1, FGF18, PRSS22, CBX8, LTBR, CCN2, NOG, ITPR2, LCN2, ITGB4, SYT8, TUT1, SYNGR2, BRIX1, RASAL1, FZD1,
SCGB1D2, APRT, HNRNPA0, ERC1, PSAT1, LOC285375, NRDC, WDFY2, SLIT3, MIR4651, LARS2, ANKRD52, GNB2, TP53INP1, LINC00511, NUP107, DRG2, PPP1R37, GADD45G, PRIM1, ZBTB45, CCDC77, RAB11FIP2, DPY19L4, LOC647323,
PPARD, SOD2, ZNF703, ARHGEF19, KIF9-AS1, OGA, NOLC1, NME6, LINC03040, TRIM28, LOC100507217, RNASEK, CCNI, DIPK2A, CUL4A, LHPP, CILP, ZNF579, SLC20A2, DDIT3, CARNMT1, UBALD1, RSF1, OLMALINC, NFYB,
CCAR1, CASD1, KIF21A, EXOSC8, FAF1, RTN4, CALM1, TRAM1, H4C8, ADGRF1, ST3GAL2, LASP1, VANGL2, SSBP3, BLOC1S6, NHERF1, TUBGCP2, LINC-PINT, RAD52, CD55, HSPE1, FBLN1, SH2B1, LOC100507250, MKNK2,
TLE3, KANK2, GOLGA1, ENTPD8, PXMP2, GOT1, ARHGEF37, MIR1538, PCYT1A, RPS7, RPL27, H1-0, BAG3, USP42, RANBP1, LCORL, PFDN4, PATZ1, RPL5, STX16-NPEPL1, CHAC1, RASAL2, SIGMAR1, LOC644246, TUBA1C,
KCNF1, PMVK, CDS1, LOC284751, RAB6A, STX18, FERRY3, ADGRV1, FGFR2, EDN2, MBD6, TIMM22, ERLIN1, CDC73, DISP2, CLCF1, TIPARP, ATP6V1H, KCNJ5, DUSP1, ZBTB4, LCN8, CREBL2, RDX, RND3,
PHRF1, PTPN14, SPRED2, PRELID1, DIRAS2, HAUS8, DNAJB2, SNRNP35, MCOLN1, MRPL58, TRIM2, ARMC1, LAD1, PLEKHA2, RNF224, CLIC4, WASL, ILF3, NEURL2, KIAA0232, CLDN16, HEBP2, ITGB1, UFSP2, KCTD11,
TAGLN, NOCT, RPAP1, C11orf52, LSG1, GRHL1, IQCH, SFSWAP, SEMA4B, LOC283089, DLGAP1-AS1, MAB21L4, TNFRSF11B, CDKN2AIP, PMPCA, MTMR14, FLJ44511, DNAJA1, LLGL2, ZC3H10, SEMA3B, KLHDC7A, RAB26, NRF1, ZFP62,
SPPL3, NCLN, SNHG11, SF3A2, GMFB, SULT2B1, DCAF10, FOS, FAM168B, ZNF143, MAT2A, JADE1, LOC100506713, NR2F6, PUM1, LOC100506190, GNPTG, VPS51, CLDN3, SNRPD1, DOK7, PNN, TOB2, UPK3B, DCUN1D1,
ZCCHC3, MALAT1, TMC5, RIGI, KRT10-AS1, ASPSCR1, PCID2, DICER1, ZSWIM7, ARHGEF28, MIR3615, NQO1, SOWAHC, RGP1, SERTAD2, UQCRQ, SLC47A2, MIR4638, PSIP1, CD164, CIAO3, CCND1, AMZ2P1, PPP6C, B3GNT3,
OVOL2, MDM2, REPIN1, HEXA-AS1, UQCC3, LOC100287314, SELENOW, RAB24, ISYNA1, STYK1, MRPL48, NT5C2, TMEM144, EPN3, SMIM12, PRDX2, PCMTD2, LOC647979, LAMC2, MIR591, GRHL2, SOBP, LRRC58, ARFRP1, GIPC1,
ZNF384, POLE, TTC21B, ADIPOR2, LOC400548, PKM, LOC730091, SRP68, NBPF1, CYB561, KLHDC2, CRYBG2, FUS, TNRC6A, CARD10, PDE12, SSBP4, VEZF1, HOXD8, DNAJC9-AS1, EFCAB13, SLC39A13, UQCC6, GPRC5A, ARF6,
ZNF740, TTC28, DCAF5, PRUNE2, NANS, CRIP2, PI4K2A, SH3BGR, AZIN1, SRSF2, SACK1G, AP1G1, CHKA, CDC16, LOC730102, CLDN4, HSPE1-MOB4, TSR3, MBP, EIF2AK2, RPSAP52, SLC25A45, MAP3K4, KPNA5, MYL12B,
H3P6, SEC23IP, PPIF, PLS3, LIN54, REEP2, LSM14A, NDST2, SEPTIN10, MIR1915HG, RNF130, DDX54, SLC29A1, RPL22, CCDC57, FKBP4, SMARCA4, G0S2, CHMP2A, CNKSR3, NAPA, TSPAN4, MIR4519, IRF2BP1, EMP1,
MIR4632, PTAR1, SLPI, DOHH, SSBP2, LRRC27, ANKRD46, TADA3, LDB3, BCCIP, C14orf180, PRMT2IP, GTF3C2, SLC29A2, RNU12, LRRN4, ZC3HAV1L, SCD, BCL2L11, FNDC11, NOP56, EIF3J, AAGAB, FERMT2, MCOLN3,
USP30, PRR14L, KLHL14, SPATA12, PHF21A, MTHFR, ETF1, NKIRAS1, MRPL24, TOP6BL, BMS1, YPEL3, MKLN1, PLA2G3, KDM5A, ST6GAL2, ANGEL1, LOC254099, MRPL44, TEFM, LOC100288428, NPLOC4, DIP2B, ACTBL2, LRP12,
SLC25A13, CASC2, RPLP2, CAPS, ADAM22, HEXA, IDE, MTG1, CPEB2, KRT23, PTPRF, TCEA1, TOMM6, PLS1, COL2A1, LRRC41, WDFY1, LOC100129716, ZBED2, TMPRSS4, CAMSAP2, ANXA9, ZBTB40, LOC100506012, CALD1,
DOCK4, SNX3, CMC2, RAPH1, OSMR, KIF20B, HNRNPR, ZNF335, MARCHF8, TRMT2A, GLIS3-AS1, DPH7, PIM3, LOC652276, PPM1H, JDP2, DGAT2, FRAT1, LAMP1, ENTR1, TEDC1, ATP8B1, C15orf62, CCNC, PAFAH1B1,
STARD4, DEDD, POR, OXSR1, CP, TEAD1, PA2G4, ENTPD2, FXR1, EXOSC4, PURA, REV3L, DIAPH1, PRKCI, PRECSIT, RP9, HERPUD1, NHLRC2, RUSC2, RASGEF1B, MATCAP2, SMAGP, CHCHD7, DCLRE1C, B3GLCT,
TALDO1, STAT1, MIR3614, TBC1D13, PPP4C, SEMA3C, SREBF2, MTF2, SLC44A1, UBB, POLR2L, GBA2, AVPI1, FRA10AC1, KPNB1, TARDBP, GPR39, PEX39, PPP4R3A, VDR, EZR, GCNT2, SRRM3, MTSS2, CAPZA2,
QKI, KLHL11, CCAR2, PTMS, MBD3, UROS, CARM1, LPCAT3, WIPF2, PHIP
